Organism: Homo sapiens
Source: DISEASES (Jensen lab), knowledge channel; confidence from 1 to 5

Genes annotated directly (1):
- CFI: confidence 5, MedlinePlus

Term: complement factor I deficiency
A complement deficiency that is characterized by recurrent pyogenic bacterial infections that is the result of complement component 3 deficiency.
Identifier: DOID:0050419
Synonyms: C3G2; C3 glomerulopathy 2; C3 inactivator deficiency; CFID; complement component 3 inactivator deficiency
Parent terms: is a complement deficiency
